PMC4367834-12864 2014 6889 MOESM9 ESM.xlsx-Network Parkinson S Disease-TBP TBP
Homo sapiens, Enrichr library Rummagene transcription factors

Study: PMC4367834
Set type: gene sets mined from supplementary tables of open-access papers
Resource: https://rummagene.com/

Genes (360):
UBB, DGKG, USP3, SYK, CNOT8, PABPC1, SEC16A, RRN3, CYP3A5, S100A4, DAD1, ENPP6, EIF4EBP3, POLR3D, GNAQ, LPCAT1, CEPT1, RB1, RUVBL2, GTF3C1, SEPTIN5, RRN3P2, UBTF, APP, FBH1,
E2F2, UQCRH, ENPP2, GTF3C3, SNAPC4, PABPC3, HCK, VPS26B, CYP2E1, PAFAH2, GRK5, CNOT11, CDK5, DAXX, PEMT, MKNK2, PRDX1, SIAH2, GTF3C4, SGPP1, PLD2, ACER1, PRKCG, SORL1, TFDP3,
GNAZ, PTEN, EIF4G2, ABL1, SNAPC3, RUVBL1, MAPT, DLGAP5, TAF1L, HTT, DNAJC16, GNA13, CUL1, VPS35, CYP2B6, MAP2, TEAD1, ENPP7, POLR3H, SNCA, DRAP1, BICD1, KDM5A, NCOA1, PLPP3,
HSPA4, HTRA2, NCBP2L, LCK, BGLAP, MARK1, HMGB1, PSMF1, YWHAQ, RNF4, TBP, SLC6A3, VPS29, GBA1, GTF3C2, MAP4, SGMS1, LRRK2, FNTA, FYN, SUMO1, HSPB1, ABT1, GNAI3, CASP3,
CYP2C19, PAG1, APPBP2, G3BP1, BRF2, FBXO7, BIRC2, BTAF1, PRKCE, KAT2B, SNX1, PLPP1, ALOX15B, CYP4F3, EIF4G3, POU2F2, CYP1A2, DR1, RPS6KB1, BABAM1, CERK, SMPD2, CREM, GNA12, CNOT2,
GTF3A, SOD1, XIAP, GNAO1, PTDSS1, NCBP2, EML2, PIN1, SGMS2, MKNK1, GNAI1, MSX1, CSNK2A1, PBRM1, TRIP4, HSF1, BLK, PARK7, SUB1, KLK6, NFYB, UQCRHL, CYP4A22, RABGAP1, COXFA4,
TFDP1, GRK2, CYP4A11, DNAJA1, FNTB, DCX, RNF41, SNAPC5, SMARCA4, NCBP1, SNAPC2, MDM2, CNOT7, MEF2D, GLB1, TAF1, TBPL1, USP21, YWHAB, MAP7, MTA2, DIABLO, LHX9, PHKG1, NFYC,
PLCG1, APOE, PLCB2, GIGYF2, ENDOG, PTGS1, CYP3A43, BIRC3, SYT11, PRKN, TUBB2A, S100B, PIAS1, CYP2C18, ALOX12, CNOT10, GRB10, LZTS1, BCL3, CNOT4, ATP5PF, GSK3B, GSK3A, SKP1, GNAI2,
CNOT6, B4GALT6, TPT1P8, ASAH1, CAND2, BRF1, PAIP1, ALOX15, BIRC6, PTDSS2, POLR3F, LAMP1, UGCG, MID1, SGPP2, GNA11, DNAJB1, SNX2, MEFV, CACHD1, PRKCA, YWHAH, DCTN1, EIF4A2, ZC3H7B,
SIRT5, SOD2, TOR1A, SQSTM1, E2F3, MAPK12, PINK1, CNOT1, EIF4A1, CHURC1-FNTB, CDK6, DEGS1, STAU1, CNOT6L, PLCG2, EIF4A3, PLD1, GNAS, POU2F1, DEGS2, LPCAT2, FOXF2, PTGS2, LPCAT4, CYP2C9,
USP10, HSPA8, BIRC8, FADS2, EIF4G1, CYP2U1, HDAC6, TAF15, CNOT9, PLPP2, PARN, BAD, CNOT3, CAP1, EML1, TUBA4A, SNAPC1, GALC, CSNK2A2, CALM1, TH, RXRA, TPT1, NDUFA13, CYCS,
PSAP, CNOT12, LYN, VPS26A, CSN2, STUB1, ELK1, PSEN1, AHR, RANBP9, TAF1C, ASAH2, TADA2A, PIAS2, MTA1, DEPDC1, UGT8, SMPD4, SMPD1, SPIB, AIMP2, BAG1, PPP2R5D, PHTF1, UBE2L6,
UCHL1, AK6, SUPT16H, HNRNPD, MAP1A, PLA2G7, OGT, ACER2, TAF1B, FBXW7, TPPP, GTF3C5, UPF2, PSMA7, POLR3E, PSMC5, CEBPD, YES1, PSMA4, PLA2G6, PLA2G15, PAFAH1B3, GPR37, AATF, RANBP2,
SPI1, ALOX12B, ACTR1A, KRT4, YWHAZ, CSNK2A3, EIF3A, COL25A1, E2F1, SNCAIP, CHPT1, EPS15, PRKCB, SMPD3, PISD, TAF1A, CASP9, SIN3A, LYPLA1, PEA15, FGR, ZNF143, SELENOI, GTF2A1L, NR3C1,
ALOX5, PRKCD, TAF1D, ZNF76, POLR3K, FOS, AGMAT, CHDH, CYP2J2, JUND
